mitochondrial ribonuclease P complex
Aspergillus nidulans FGSC A4, Gene Ontology annotations

A ribonuclease P complex located in the mitochondrion of a eukaryotic cell, where it catalyzes the 5' endonucleolytic cleavage of precursor tRNAs to yield mature tRNAs. The subunit composition of mitochondrial ribonuclease P complexes varies between species. The complex contains a single RNA molecule and a single protein molecule in yeast (PMID:12045094), but comprises three proteins and lacks an RNA component in humans.

Identifier: GO:0030678
Synonyms: mitochondrial RNase P complex
Parent terms: is a ribonuclease P complex; is a mitochondrial protein-containing complex
Aspect: cellular component
Evidence codes: IBA biological aspect of ancestor

Genes annotated directly (1):
- ANIA_10784 (pentatricopeptide repeat protein): part of, IBA
